Signature: Leukemia_Kang09_352genes
Species: Homo sapiens
Database: GeneSigDB
Description: Table S6. Probe sets (and associated genes) that are significantly associated with distinction between negative and positive MRD (minimal residual disease) at day 29
Tissue: Leukemia
Study organism: Human
Platform: affy_U133Plus2
Source paper: PMID 19880498, TableS61

Genes (242):
MKI67, DCP2, SOCS2, ZNF92, B3GALNT2, NMT2, CYTH3, APBB2, NIPAL2, PCDH9, EFNA1, SPATS2L, ADCY6, DBN1, TMEM154, ETS2, C11orf21, ADGRA3, ABHD15, AC025263.3, SAMSN1, SERPINB6, ZNF367, ADCY3, EPB41L2,
PON2, CSNK1G3, IRGM, RP4-781L3.1, KCNK12, FTX, CCN2, NEIL1, CD38, TSPAN32, DPYD, PLSCR1, SCHIP1, CMTM3, SHANK3, CYTH4, ITGA6, DTYMK, ABCA1, OSBPL3, GYG1, CD36, AC009506.1, IQSEC1, LPAR6,
CYFIP2, CYBB, WASF1, AKAP12, ITGA9, PIEZO1, TTK, SH3RF3, E2F2, YBEY, IRF4, TRIM73, SLC7A3, RIMS3, APLP2, LY9, PDE4A, TRGC2, CD34, DTX1, DTL, PPM1F, IGF2BP2, MTURN, SNORD60,
MTCL1, IRAG2, LRRC14B, ZNF333, TTYH2, LATS2, RCOR3, STIM2, KLF9, ITPR3, TMEM131L, CENPO, RP11-617D20.1, GUCY1A1, TSPAN7, HHEX, H1-0, FLT4, NCAPG, OAS3, LXN, PITPNM2, CCND2, HPCAL1, KLHL9,
RAB37, SERPINB1, REM2, RP11-887P2.1, LAIR1, CDC40, COL27A1, RASSF2, TOX2, TPM4, JDP2, PARD3, PAX5, LMO2, CD99, KHDRBS1, CDC42EP3, EIPR1, TENM4, PTGER2, IFI44, DDIT3, NIBAN1, SMCO4, ANTXR2,
BAALC, ECM1, GATA3, AEBP1, DUSP18, LMF1, RIN3, SERPINB9, TRIB2, STAG3, VPS13D, NCF1, RAB30, GMNN, PROM1, OPN3, CSF2RB, BMPR1B, MDFIC, FNBP1, JCHAIN, FAM117A, AC087465.1, BLK, AKTIP,
KCNQ5, RCBTB2, ICAM2, MAML3, RECK, SH3BP5, NPY, PRC1, NADK, CYB561, RFLNB, CD24P4, SUCLG2, DHRS3, KLF7, TNFSF4, STK35, GPR18, SLC45A3, SLC8B1, IFITM3, PARP15, PIGV, THEMIS2, ZNF703,
BTNL9, TCEAL4, E2F5, GPR176, GNAQ, QRSL1, ARMCX1, BHLHE40, BCL2L11, ZBTB8A, CDCA8, AP1B1, ATF5, ODC1, PHGDH, CD109, CAMK2D, ATG16L2, PKIG, FLNB, DIAPH2, ANKRD28, ID2, LIMD1, SHCBP1,
ERG, DGKD, BACH2, PECAM1, DENND11, RP11-25K19.1, PSTPIP2, ETV6, IFITM1, MYBL2, XAF1, USP32, KLF4, FLT3, ATAD2, TMT1A, DCAF5, E2F1, ADGRE2, S100A16, RAP1GAP2, LINC00173, PHLDB2, RAB13, PALS2,
E2F8, DAPK1, DTX4, PRR5L, ZNF706, FBXO31, CHML, HTATIP2, NRXN3, HSH2D, IRAK3, NEAT1, SMAD1, CD300A, SNN, AMZ2, NIPSNAP3B
